Gene set: abnormality of peripheral nerve conduction
Species: Homo sapiens
Database: Harmonizome dataset HPO Gene-Disease Associations
Description: An abnormality of the conduction of electrical impulses by peripheral (motor or sensory) nerves. This finding is elicited by a nerve conduction study (NCS). (Human Phenotype Ontology, HP_0003134)
Link: http://compbio.charite.de/hpoweb/showterm?id=HP:0003134
Set type: phenotype
Association: gene-phenotype associations by mapping disease genes to disease phenotypes
Measurement: association by data aggregation

Genes (87):
HSPB1, MPZ, GJC2, OPA1, RAB7A, IGHMBP2, AARS1, FBN1, ARHGEF10, MT-TL1, MFN2, LYST, MT-TW, MT-CO1, LMNA, TRPV4, HSPB8, NEU1, SUMF1, LITAF, ERCC6, DCAF8, KIF1B, MATR3, SLC25A15,
PSAP, MT-TQ, IDUA, ERCC3, CLPP, SLC12A6, MED25, HYCC1, HK1, NDRG1, PRPS1, SBF2, MTMR2, CCT5, WFS1, SETX, ATXN10, SUCLA2, MT-CO3, MTRR, ATXN1, GJB1, EGR2, PRX, CPLANE1,
DYNC1H1, SACS, NALCN, ABHD12, MT-CO2, MT-ND4, MT-TF, CEP126, SOX10, FGD4, MT-ND5, ERCC8, SPTLC1, SH3TC2, MT-TS1, HSD17B4, MT-ND1, SNAP29, TPI1, HARS2, ARSA, PLA2G6, MT-TH, FIG4, AIFM1,
TNXB, GDAP1, MT-TS2, WNK1, LARS2, GALC, MT-ND6, NEFL, FLVCR1, PMP22, FXN, CTDP1
